Organism: Homo sapiens
Source: DisGeNET, all sources
Class: Disease or Syndrome

Score 0.3 or more (1):
- PIK3R1 (phosphoinositide-3-kinase regulatory subunit 1)

Score below 0.1, mostly text-mined (9):
PIK3CA, PIK3CB, PIK3CD, PIK3CG, AKT1, BMP4, IGF1R, PRKCE, CRTC2

Disease: SHORT syndrome
UMLS: C0878684
